EGR3 (Homo sapiens): relations recorded in curated interaction databases

EGR3 interacts with ARHGEF19 (BIND) [PMID 11909874]; ATP1B1 (BIND) [PMID 11909874]; BGLAP (BIND) [PMID 11909874]; BRCA1 (IntAct) [PMID 29656893]; BRINP2 (BIND) [PMID 11909874]; C1orf35 (BIND) [PMID 11909874]; CDC20 (BIND) [PMID 11909874]; COP1 (BIND) [PMID 11909874]; CSRP1 (BIND) [PMID 11909874]; CYP4A11 (BIND) [PMID 11909874]; DNALI1 (BIND) [PMID 11909874]; E2F2 (BIND) [PMID 11909874]; EBNA1BP2 (BIND) [PMID 11909874]; FAAH (BIND) [PMID 11909874]; FASLG (BIND) [PMID 11909874]; H2AC20 (BIND) [PMID 11909874]; H2AC25 (BIND) [PMID 11909874]; HSD17B7 (BIND) [PMID 11909874]; ITGB3BP (BIND) [PMID 11909874]; JUN (BIND) [PMID 11909874]; KCNAB2 (BIND) [PMID 11909874]; LGALS8 (BIND) [PMID 11909874]; LHX4 (BIND) [PMID 11909874]; MAN1A2 (BIND) [PMID 11909874]; MCL1 (BIND) [PMID 11909874].
EGR3 interacts with NR5A2 (BIND) [PMID 11909874]; PARP1 (BIND) [PMID 11909874]; PEX19 (BIND) [PMID 11909874]; PI4KB (BIND) [PMID 11909874]; PINK1 (BIND) [PMID 11909874]; PIP5K1A (BIND) [PMID 11909874]; PLPP3 (BIND) [PMID 11909874]; POGZ (BIND) [PMID 11909874]; PSEN2 (BIND) [PMID 11909874]; PSMB4 (BIND) [PMID 11909874]; PSMD4 (BIND) [PMID 11909874]; PTGS2 (BIND) [PMID 11909874]; RAD54L (BIND) [PMID 11909874]; RFX5 (BIND) [PMID 11909874]; RGS4 (BIND) [PMID 11909874]; S100A4 (BIND) [PMID 11909874]; SAMD13 (BIND) [PMID 11909874]; SELENBP1 (BIND) [PMID 11909874]; SHC1 (BIND) [PMID 11909874]; SLC2A5 (BIND) [PMID 11909874]; SNX27 (BIND) [PMID 11909874]; SPRR1A (BIND) [PMID 11909874]; TNFSF18 (BIND) [PMID 11909874]; TP53BP1 (IntAct) [PMID 29656893]; TP53BP2 (BIND) [PMID 11909874].
EGR3 interacts with TRAF5 (BIND) [PMID 11909874]; TRIM58 (BIND) [PMID 11909874]; TUFT1 (BIND) [PMID 11909874]; VPS72 (BIND) [PMID 11909874]; XPR1 (BIND) [PMID 11909874]; ZNF687 (BIND) [PMID 11909874].